Organism: Homo sapiens
Source: ChEA3, GTEx co-expression library
Content: the 300 genes whose expression follows the factor's most closely across GTEx samples

Co-expressed genes (300):
MAF1 MOB2 CCDC107 MIF4GD EHBP1L1 CHRAC1 BCL7B TPM2 SRF SPEG RBM42 MBNL1-AS1 RRAS SELENOM MYL9 ZNF747 HS1BP3 TLN1 LMOD1 THOC5 MSRB3 SERTAD3 CSPG4 DAPK3 ILK
KCNMB1 RAP1A MMGT1 CTF1 SVIL FAM89B PPP1CB JPH2 TBC1D1 PDLIM7 PRDM11 THAP11 SZRD1 CCDC102A TGFB1I1 MED27 LENG1 NIBAN1 RBPMS PALLD TNFSF12 MEF2D ZNF865 SLX9 VCL
SIVA1 MAFK PCIF1 RASSF3 TSPAN2 SGCA CLCN3 RAB1B ACTN1 ARHGAP10 KAT5 USP39 ACOT9 FHL1 UBOX5 CZIB PCSK7 LRRFIP1 HSPB8 TOR1AIP1 SYNPO2 LPP INAFM2 TEAD3 EMD
RELA SORBS1 MSH2 MAP3K20 PDCL3 OSTM1 HACD1 PPP1R14A KCNQ4 DEDD INTS15 VPS29 MYOCD AAR2 FLNA PDZRN3 TAGLN IRAG1 PELO RASL12 PPP1R12B PRKG1 ZC3H10 KANK2 WWC3
LIMS2 ALDH1B1 EOGT DSTN TNS1 SMTN SUN2 SCMH1 ZNF784 NKIRAS2 NEXN JMJD8 MYH11 MBNL1 FBXL12 KLHL21 C6orf47 ARAF SYF2 GYG1 SLMAP INTS12 KIF13A RRP8 CALD1
DMPK PDE5A CBX5 CAND1 AIP TARBP1 RBM26 BLVRA ACTR1A UBXN1 FYCO1 SLC10A3 CDPF1 HACD3 SBDS SOD3 SNAPIN FOXJ2 TSSC4 NUBP1 ZYX CRTC3 DIAPH2 PPP1R12A FOXP1
PGM5 DNAJB5 WDR45 ZNF362 MYADM CCDC69 TIMM17B LSM10 SMARCAD1 MYO6 GPC4 COPZ2 GPR20 ZNF174 PDLIM3 RNF216-IT1 TES MPG GPKOW MAP3K3 CUEDC1 IMMP2L C6orf62 TBXA2R THAP3
ANGPTL1 CNN1 DUSP3 KIF3B ZNF71 DHX35 MYL6 SETD1B RTL8B MRPL10 TBC1D32 CARNMT1 ZFHX3 SYNM NFIC INPP5A TMEM109 NSMCE2 ZFPL1 MUS81 LDLRAD2 S1PR3 PEX39 CHMP6 ZNF721
KCNMA1 AVEN MRGPRF TRIM52-AS1 WDR1 ACTA2 OPN1SW HTRA2 TPM1 PKIG ZBTB45 ITGA7 SYDE1 VPS72 SNF8 STK40 OSBPL5 MARVELD1 C1QTNF7 PSMB6 BECN1 CCDC124 METTL24 STX8 REPS1
DYNLT1 PCBP1 INAFM1 IFT80 RSU1 ZBTB16 SNX15 CHMP4B PAFAH1B2 BOLA1 FERMT2 ITGA1 ESD CHURC1 POLR3GL SCNM1 VEZF1 CSRP1 ZNRD2 TPGS1 PRKRA KXD1 BAG2 PLEKHO1 ATRN
BMPR1A DNTTIP1 CTDSP1 SGF29 CDC26 ZNF433-AS1 MCAM ZNF438 BCL7C WWTR1 SYNC AMOTL1 NAA10 ANO6 DMAC2 SPNS1 ZNF681 TTC23 RANGRF DES TCF7L1 ZNF703 TAF5L FILIP1 SLC2A4
CSRP2 PLEKHF1 ARID5A YWHAE NR2C2AP MTFMT MITF SLAIN2 MYLK CSTF3 TMOD1 ATP6V1A TTC3 PANK3 POPDC1 RPTOR LINC00689 SPOP GRAMD1C HOOK1 RAC3 PDE3A DDX19A RAB34 ADCY9

Transcription factor: NR1H2 (nuclear receptor subfamily 1 group H member 2)
